Organism: Homo sapiens
Source: Enrichr library Rummagene signatures
Set type: gene sets mined from supplementary tables of open-access papers
Resource: https://rummagene.com/

Labelled up (21):
TAF2, RAD21, MTMR12, PSPH, USP11, PXMP2, TKT, MPC2, DCP2, PITPNC1, RTN4IP1, GABPA, MCUB, RHOA, CRACD, RPS9, DAXX, DNMT3B, BRI3BP, ACADM, ITGAE

Gene list: PMC4274971-DataSheet10.XLS-Sheet1-Supplementary Data Sheet 10 Candidate Viral miRNA BART6-3p Targets Up-Regulated In EBV BL
Study: PMC4274971
